Organism: Homo sapiens
Source: Probes & Drugs

Targets (16):
- RGS4 (regulator of G protein signaling 4): inhibitor; biochemical pActivity 4.56
- MAPT (microtubule associated protein tau): biochemical pActivity 4.85
- THRB (thyroid hormone receptor beta): biochemical pActivity 4.3
- KMT2A (lysine methyltransferase 2A): biochemical pActivity 4.4
- MEN1 (menin 1): biochemical pActivity 4.4
- MCL1 (MCL1 apoptosis regulator, BCL2 family member): biochemical pActivity 5.68
- FFP: biochemical pActivity 4.95
- HTT (huntingtin): biochemical pActivity 4.45
- ALDH1A1 (aldehyde dehydrogenase 1 family member A1): biochemical pActivity 4.7
- PTPN11 (protein tyrosine phosphatase non-receptor type 11): biochemical pActivity 4.85
- NPSR1 (neuropeptide S receptor 1): biochemical pActivity 4.9
- PKM (pyruvate kinase M1/2): biochemical pActivity 4.65
- RECQL (RecQ like helicase): biochemical pActivity 4.45
- HPGD (15-hydroxyprostaglandin dehydrogenase): biochemical pActivity 5.1
- LMNA (lamin A/C): biochemical pActivity 4.5
- TGR: biochemical pActivity 5.1

Compound: PD047171
